# phospholipase activity (GO:0004620)

Organism: Caenorhabditis elegans
Source: WormEnrichr library Coexpression Predicted GO Molecular Function 2018
Set type: genes predicted for the term from their co-expression with genes already linked to it

Genes (138):
acl-12, acl-7, acox-1.6, ads-1, alh-11, alh-12, asah-1, asah-2, asm-2, asm-3, asp-1, asp-12, asp-14, asp-17, asp-2, asp-3, asp-4, asp-5, asp-6, bcmo-2, best-18, best-21, best-5, best-7, C26B9.5,
C27A7.5, C28G1.10, cdf-2, ceeh-2, cest-1.2, cest-13, cest-2.2, comt-3, cpr-1, cpr-6, cpr-9, ctl-2, ctsa-1.2, cyp-33C4, cyp-33C7, cyp-33C9, cyp-33E1, cyp-33E2, cyp-33E3, cyp-34A10, cyp-34A5, cyp-34A8, cyp-34A9, D2030.2, dhs-21,
endu-1, endu-2, exc-15, F07A11.5, F09C8.1, F09G2.1, F11F1.1, F19C7.4, F25E2.3, F35C8.5, F49E12.10, F56F10.1, fard-1, fat-2, fat-3, fat-4, fat-6, fil-1, fshr-1, ftn-1, fut-1, gad-3, gba-1, gba-4, gcp-2.1,
gcst-1, ges-1, glc-1, glna-1, gpa-17, hgo-1, hizr-1, hmit-1.3, hzl-1, inx-9, itr-1, K07E3.4, K12H4.7, kgb-2, klo-2, kqt-2, lgmn-1, lipl-1, lipl-2, lipl-5, ltah-1.2, nhr-8, nlp-40, npr-28, nuc-1,
obr-1, pbo-4, pcp-1, pept-2, pgp-11, pmt-1, psd-1, pyk-2, R09F10.1, sek-4, sek-6, slcf-1, sma-10, smf-3, spp-1, spp-5, srp-6, sulp-8, tba-7, twk-5, ugt-18, ugt-5, ugt-54, upb-1, vha-6,
W02B12.1, Y105C5A.24, Y18D10A.23, Y32F6A.5, Y40H7A.10, Y47G6A.5, Y51B9A.9, Y65B4BR.1, Y73B6BL.37, Y7A5A.1, Y92H12A.2, zipt-2.1, ZK550.6
